GO term: Schwann cell proliferation
Species: Rattus norvegicus
Database: Gene Ontology annotations
Description: The multiplication or reproduction of Schwann cells, resulting in the expansion of their population. Schwann cells are a type of glial cell in the peripheral nervous system.
Identifier: GO:0014010
Parent terms: is a glial cell proliferation
Aspect: biological process
Evidence codes: IEP expression pattern; IMP mutant phenotype; ISO sequence orthology

Genes annotated directly (4):
- Snw1 (SNW domain containing 1): involved in, IEP PMID:23389663
- Nap1l1 (nucleosome assembly protein 1-like 1): involved in, IEP PMID:22659073
- Nf2 (NF2, moesin-ezrin-radixin like (MERLIN) tumor suppressor): involved in, ISO
- Ctnnb1 (catenin beta 1): involved in, IMP PMID:17941050
